Gene set: thiotepa CTD 00006869
Species: Homo sapiens
Database: Enrichr library DSigDB
Set type: genes related to a drug: targets, kinase assay hits, perturbation signatures and literature links
Resource: http://tanlab.ucdenver.edu/DSigDB/DSigDBv1.0/

Genes (28):
CYP3A5, HBG2, ERBB2, GSTP1, OGG1, YWHAQ, AR, PRMT1, CYP2B6, GSTA1, GMNN, BCHE, APEX1, BAX, BCL2, ABCC1, VDR, EHMT2, ERAP1, TDP1, BAD, CASP3, ALDH1A1, BCL2L1, ALDH3A1,
HPGD, CYP3A4, BAK1
